familial mediterranean fever
Homo sapiens, Harmonizome dataset GAD Gene-Disease Associations

A hypersensitivity reaction type II disease characterized by recurrent episodes of fever and acute inflammation of the membranes lining the abdomen, joints and lungs; caused by mutations in the MEFV gene, which encodes the protein pyrin. (Human Disease Ontology, DOID_2987)

Set type: disease
Association: gene-disease associations curated from genetic association studies
Measurement: genetic association by data aggregation from genome-wide association and other genetic association studies

Genes (11):
F5, TNF, TNFRSF1A, MIF, F2, HLA-DQB1, MEFV, SAA1, ABCB1, C5AR1, HLA-DRB1
